Organism: Homo sapiens
Source: miEAA, miRWalk GO mature

microRNAs (14):
- hsa-miR-192-5p
- hsa-miR-124-3p
- hsa-miR-20a-5p
- hsa-miR-26b-5p
- hsa-miR-335-5p
- hsa-let-7b-5p
- hsa-miR-96-5p
- hsa-miR-376a-5p
- hsa-miR-215-5p
- hsa-miR-16-5p
- hsa-miR-15b-5p
- hsa-miR-484
- hsa-miR-93-3p
- hsa-let-7a-5p

microRNA set: GO0006167 amp biosynthetic process
